GO term: transcription coregulator activity
Species: Macaca mulatta
Database: Gene Ontology annotations
Description: A transcription regulator activity that modulates the transcription of specific gene sets via binding to a DNA-binding transcription factor at a specific genomic locus, either on its own or as part of a complex. Coregulators often act by altering chromatin structure and modifications. For example, one class of transcription coregulators modifies chromatin structure through covalent modification of histones. A second class remodels the conformation of chromatin in an ATP-dependent fashion. A third class modulates interactions of DNA-bound DNA-binding transcription factors with other transcription coregulators.
Identifier: GO:0003712
Synonyms: transcription cofactor activity; transcription coreceptor activity; transcriptional co-regulator
Parent terms: is a transcription regulator activity
Child terms with annotated genes: transcription coactivator activity (233); transcription corepressor activity (170)
Aspect: molecular function
Further genes annotated only to more specific terms: 323
Evidence codes: IBA biological aspect of ancestor; IEA electronic annotation; ISS sequence or structural similarity

Genes annotated directly (1):
- MED1 (mediator complex subunit 1): enables, IEA; ISS; IBA

Genes annotated directly: enables, IBA; IEA (13):
LPXN, MED18, MED26, MED14, PIR, LOC100429227, MED8, KDM3A, THRAP3, MED4, A0A1D5QCD4, ATF7IP, MED30

Genes annotated directly: enables, IBA (64):
- GTF2A1L (general transcription factor IIA subunit 1 like)
- TRIM72 (tripartite motif containing 72)
- LOC706216 (zinc finger X-linked protein ZXDB)
- AKIRIN2 (akirin 2)
- JMJD1C (jumonji domain containing 1C)
- KAT6A (lysine acetyltransferase 6A)
- CAMTA1 (calmodulin binding transcription activator 1)
- TCERG1L (transcription elongation regulator 1 like)
- GPS2 (G protein pathway suppressor 2)
- TAF15 (TATA-box binding protein associated factor 15)
- BCLAF3 (BCLAF1 and THRAP3 family member 3)
- ZXDC (ZXD family zinc finger C)
- MCIDAS (multiciliate differentiation and DNA synthesis associated cell cycle protein)
- HMGA2 (high mobility group AT-hook 2)
- MED29 (mediator complex subunit 29)
- ZNF653 (zinc finger protein 653)
- SMARCD2 (SWI/SNF related, matrix associated, actin dependent regulator of chromatin, subfamily d, member 2)
- SMARCD3 (SWI/SNF related, matrix associated, actin dependent regulator of chromatin, subfamily d, member 3)
- CCAR1 (cell division cycle and apoptosis regulator 1)
- YY1AP1 (YY1 associated protein 1)
- AKIRIN1 (akirin 1)
- GMNN (geminin DNA replication inhibitor)
- CAMTA2 (calmodulin binding transcription activator 2)
- PHF10 (PHD finger protein 10)
- DAXX (death domain associated protein)
- RAD54L2 (RAD54 like 2)
- AFF1 (ALF transcription elongation factor 1)
- MTDH (metadherin)
- F6XRN0
- LEO1 (RNA polymerase-associated protein LEO1)
- AFF4 (ALF transcription elongation factor 4)
- LDB1 (LIM domain binding 1)
- KAT7 (lysine acetyltransferase 7)
- LOC702124 (mediator of RNA polymerase II transcription subunit 24-like)
- CCAR2 (cell cycle and apoptosis regulator 2)
- EAPP (E2F associated phosphoprotein)
- EWSR1 (EWS RNA binding protein 1)
- ATF7IP2 (activating transcription factor 7 interacting protein 2)
- SMARCD1 (SWI/SNF related, matrix associated, actin dependent regulator of chromatin, subfamily d, member 1)
- NPAT (nuclear protein, coactivator of histone transcription)
- GMNC (geminin coiled-coil domain containing)
- BAZ2B (bromodomain adjacent to zinc finger domain 2B)
- MAMSTR (MEF2 activating motif and SAP domain containing transcriptional regulator)
- ELOB (elongin B)
- TCERG1 (transcription elongation regulator 1)
- MED21 (mediator complex subunit 21)
- KAT6B (lysine acetyltransferase 6B)
- HMGA1 (high mobility group AT-hook 1)
- RYBP (RING1 and YY1 binding protein)
- AFF2 (ALF transcription elongation factor 2)
- MED24 (mediator complex subunit 24)
- PRDM16 (PR/SET domain 16)
- GTF2A1 (general transcription factor IIA subunit 1)
- TRIM66 (tripartite motif containing 66)
- RAI1 (retinoic acid induced 1)
- DPF1 (double PHD fingers 1)
- HR (HR lysine demethylase and nuclear receptor corepressor)
- TRIM33 (tripartite motif containing 33)
- AFF3 (ALF transcription elongation factor 3)
- A0A5F7ZS53
- BAZ2A (bromodomain adjacent to zinc finger domain 2A)
- BCLAF1 (BCL2 associated transcription factor 1)
- KDM3B (lysine demethylase 3B)
- PBXIP1 (PBX homeobox interacting protein 1)

Genes annotated directly: enables, IEA (49):
- MED10 (mediator complex subunit 10)
- PPARGC1A (PPARG coactivator 1 alpha)
- PPARGC1B (PPARG coactivator 1 beta)
- EP300 (E1A binding protein p300)
- AEBP2 (AE binding protein 2)
- MED9 (mediator complex subunit 9)
- MED12 (mediator complex subunit 12)
- TP53BP1 (tumor protein p53 binding protein 1)
- MED13 (mediator complex subunit 13)
- CCND3 (cyclin D3)
- PPRC1 (PPARG related coactivator 1)
- NRG1 (neuregulin 1)
- NFKB1 (nuclear factor kappa B subunit 1)
- NRIP1 (nuclear receptor interacting protein 1)
- MTA2 (metastasis associated 1 family member 2)
- MED7 (mediator complex subunit 7)
- MED31 (mediator complex subunit 31)
- MED12L (mediator complex subunit 12L)
- PBX1 (PBX homeobox 1)
- MED19 (mediator complex subunit 19)
- MED20 (mediator complex subunit 20)
- NXPE3 (neurexophilin and PC-esterase domain family member 3)
- MED11 (mediator complex subunit 11)
- FOXP3 (forkhead box P3)
- AIP (aryl hydrocarbon receptor interacting protein)
- NCOA3 (nuclear receptor coactivator 3)
- PBX3 (PBX homeobox 3)
- HCFC2 (host cell factor C2)
- PTPN14 (protein tyrosine phosphatase non-receptor type 14)
- YAP1 (Yes1 associated transcriptional regulator)
- NCOA2 (nuclear receptor coactivator 2)
- CALCOCO1 (calcium binding and coiled-coil domain 1)
- RALY (RALY heterogeneous nuclear ribonucleoprotein)
- MED6 (mediator complex subunit 6)
- CREBBP (CREB binding protein)
- KAT2B (lysine acetyltransferase 2B)
- MED22 (mediator complex subunit 22)
- TRIM28 (tripartite motif containing 28)
- DHX9 (DExH-box helicase 9)
- ARID3A (AT-rich interaction domain 3A)
- MED15 (mediator complex subunit 15)
- ZBTB46 (zinc finger and BTB domain containing 46)
- BCL3 (BCL3 transcription coactivator)
- MED13L (mediator complex subunit 13L)
- WWTR1 (WW domain containing transcription regulator 1)
- DDX1 (DEAD-box helicase 1)
- BTAF1 (B-TFIID TATA-box binding protein associated factor 1)
- NSD1 (nuclear receptor binding SET domain protein 1)
- ZBED1 (zinc finger BED-type containing 1)

Genes annotated directly: enables, IEA; IBA (5):
- NAB1 (NGFI-A binding protein 1)
- MED17 (mediator complex subunit 17)
- NAB2 (NGFI-A binding protein 2)
- LMO4 (LIM domain only 4)
- SUPT20H (SPT20 homolog, SAGA complex component)
